# glycerol-3-phosphate O-acyltransferase activity

Organism: Drosophila melanogaster
Source: Gene Ontology annotations
Aspect: molecular function
Evidence codes: IBA biological aspect of ancestor; IEA electronic annotation; ISS sequence or structural similarity

Catalysis of the reaction: an acyl-CoA + sn-glycerol 3-phosphate = a 1-acyl-sn-glycero-3-phosphate + CoA.

Genes annotated directly (3):
- CG15450 (uncharacterized protein): enables, ISS
- Gpat4 (Glycerol-3-phosphate acyltransferase 4): enables, IEA; ISS
- mino (minotaur): enables, IEA; ISS; IBA

Identifier: GO:0004366
Parent terms: is a acyltransferase activity, transferring groups other than amino-acyl groups
